GO term: cardiac neural crest cell migration involved in outflow tract morphogenesis
Species: Mus musculus
Database: Gene Ontology annotations
Description: The orderly movement of a neural crest cell from one site to another that will contribute to the morphogenesis of the outflow tract.
Identifier: GO:0003253
Parent terms: is a neural crest cell migration; is a cell migration involved in heart development; part of cardiac neural crest cell development involved in outflow tract morphogenesis
Aspect: biological process
Evidence codes: IDA direct assay; IMP mutant phenotype

Genes annotated directly (7):
- Cdc42 (cell division cycle 42): involved in, IMP (part of embryonic heart tube development) PMID:31219639
- Edn1 (endothelin 1): involved in, IDA (part of embryonic heart tube development) PMID:31219639
- Ednra (endothelin receptor type A): involved in, IMP (part of embryonic heart tube development) PMID:31219639
- Folr1 (folate receptor alpha): involved in, IMP (occurs in embryo stage) PMID:17286298
- Hand2 (heart and neural crest derivatives expressed 2): acts upstream of or within, IMP (occurs in outflow tract) PMID:20144608
- Pitx2 (paired-like homeodomain transcription factor 2): involved in, IMP PMID:12464179
- Twist1 (twist basic helix-loop-helix transcription factor 1): acts upstream of or within, IMP PMID:18539270

Shown not to apply (1):
- Nrp1 (neuropilin 1): involved in, IMP PMID:26053665
